Organism: Homo sapiens
Source: Enrichr library Rummagene signatures
Set type: gene sets mined from supplementary tables of open-access papers
Resource: https://rummagene.com/

Labelled up (1309):
SLIT3, LAMB2, HECTD2, ACADVL, SORBS2, TRIM9, ST13, WNT3A, KLF6, SRPRB, F2RL2, AUTS2, CFAP36, TTC29, SERINC1, ZNF428, MN1, SLC2A10, CBX4, TMX4, IL11RA, PHF21A, IL10RB, CALB2, UHRF1,
CDC42EP5, KLHL42, OPRL1, LRCH2, AMOT, CALU, VASH1, CLK1, STOM, COL5A2, SSR1, TRAPPC2, COL12A1, NES, LEPROT, RAB7B, EML4, ACAD11, TCF4, AASDHPPT, VWF, VIM, BCAR1, PIGS, PLA2G4B,
SESTD1, MBTPS1, RBM5, LMF2, TBL1Y, ANXA2, PKNOX2, ANO4, CRYZL1, TMED1, ACP2, HSD17B11, ARRDC3, RUFY3, NCOA6, ARB2A, TRAM2, CSPG4, DSTN, LMAN2L, HOXB2, TWSG1, VAMP3, PLOD2, ANKRD17,
MACROH2A1, MSL3, IER5L, PDGFRA, RAB31, CEP41, PPP6R2, FBN2, SPRY1, SRGAP3, ARL6IP5, SDC2, RALGDS, MXRA8, UGT2B10, THBS1, ISYNA1, DISP1, POGLUT1, HSPA5, TMEM38B, NTF3, MECOM, DENND5B, FADS1,
S100A13, RP9, OLIG3, CMPK1, TSPAN18, BAZ2B, TCEAL9, LPP, NONO, RNF213, BMI1, ZNF185, FBXL2, SNX29P2, FAM110B, CDK5R1, SMARCD3, DEGS1, RRAGB, IRS1, DHRS2, PRSS23, FOXD2, SPHK1, MAP1LC3B,
PLAGL1, CENPF, ALDH5A1, PTOV1, LGALS1, ADGRG1, CCN2, ARID3A, SH3KBP1, ID3, NFIC, MOAP1, RFX7, ABHD14A, SGCE, RBCK1, PAG1, P2RX6, AFMID, PKIA, RHOB, MEIS2, FRZB, AGPAT4, SLC35B2,
SPA17, RGS16, HOXB5, PAFAH1B1, SOX9, ZNF521, CTSV, LRRC41, LNPK, BPNT2, STXBP6, CPQ, CUEDC2, RHOC, SLC30A7, SELENOP, EHD1, MEST, CYP1B1, NDUFAF3, MXD4, ARHGAP15, TP53INP1, MRC2, SCUBE3,
DBN1, COMMD3-BMI1, TRIL, ALPK2, ZNF467, ZDHHC9, MTCH2, SEMA3A, CPEB1, DCBLD2, VPS26A, NICN1, ANXA1, MYOF, NLGN3, EFS, ADAMTSL2, MRPS33, SLC35B3, MMP11, UBE2Q2, SLC2A1, SNX29, LIMCH1, POLR2A,
RHOU, TMEM109, YPEL5, IFT88, SERPING1, COL5A1, TMEM169, RBMS1, GYPC, SYT11, ERCC1, TMEM100, GLIPR2, CASP7, ADCY6, STMN1, CAV1, LYPD1, ARHGEF17, OXR1, KLHDC8B, LPAR1, NRCAM, SNX14, DLX1,
S100A10, CDKN1A, MALT1, DYNC2I1, AP1S2, IRX3, TRIM2, LILRA4, P4HA2, HBEGF, SCHIP1, FBLN2, CRELD1, AKAP11, CGGBP1, TNS3, ATP1A2, GAS1, DUSP3, RAB22A, ZNF25, SEMA3C, UQCR10, CXXC4, RHOQ,
SPOP, SIL1, BTBD17, TPM2, CHSY3, CALD1, PMP22, UGT2B28, PEA15, YAP1, MT1X, PDLIM7, NDN, TEK, GHDC, PHACTR3, LEF1, ATF5, TNFRSF21, TIPARP, IFI27, THBS3, GRB10, GGH, TSC22D1,
TIMP2, CREG1, SULF1, DHX40, HOXD1, CPS1, CYB5D2, FST, CHIC2, CETN2, VCAN, CRYAB, CTXN1, TBC1D9, ZC3H11A, PLCG1, BOC, GRK5, TPP1, PLPP3, MATN2, SUGT1, PTTG1IP, RGL1, MAN2B2,
RHBDD2, IFI27L2, B3GLCT, TGFBR3, LAMC1, TMEM9B, KIFAP3, FAM43A, MGMT, NMRAL1, MEOX1, GALC, SULF2, LHFPL6, ASAP1, OAF, CNOT6, NECTIN3, MEF2C, GNG12, NABP1, PCBP4, MOB3C, GAB4, RABGAP1,
ABR, RNF182, BTN2A2, ITPRID2, ENTREP3, POLR3GL, ZFHX3, EBF1, TMEM218, DKK2, IFI44L, SVBP, RELL1, TNFRSF10B, BTN2A3P, ST6GALNAC3, ANGPTL4, EEF1AKMT1, UBE2L6, TM4SF1, UGT2B4, GSDME, APLNR, STRA6, RNF144A,
MTMR11, PFDN1, LRP4, CRISPLD1, SLIT2, SORCS1, ARL1, SETBP1, CDX2, IGSF11, DDIT4, GLIPR1, LFNG, CLN5, PNMA2, LAYN, P4HA1, SPRED2, COIL, GADD45A, TTC13, CNTFR, ZNRF3, APPBP2, PALM,
MBNL2, RPS23, SGSM2, HOXA2, MMP7, TMCO1, DICER1, COMP, LILRB2, TTYH1, STK36, FAABTP, MBNL1, ARL2BP, RNF149, ADA, PDGFRB, EFNB1, SLC25A42, CAST, PAMR1, TPM1, MAP3K20, SULT1A2, CST3,
TCF25, LILRB1, TNFRSF10C, NETO2, SH3PXD2A, P3H3, PARVA, LPL, NRGN, LPIN1, RNF170, BCORL1, CRABP1, IFNAR1, HACD3, GBA1, SMOC1, REEP3, MZF1, TAGLN3, CCDC102A, ST13P4, VGLL4, SCPEP1, WFDC1,
ZEB2, DACT3, SETMAR, CPT1C, PLCB4, MYCN, PTGER4, NAALAD2, JPH4, SMARCA1, IGFBP2, COL4A5, ECM1, IGFBP3, KAT2B, RGMA, FGFBP3, PHTF1, GAMT, LAMP2, MXRA7, GSTM2, TSPAN5, DYRK4, BNIP3L,
WDR26, CPXM1, MAMLD1, PMVK, CNTNAP1, IP6K3, RAI1, FYN, SDK2, ZNF112, RGS20, COL11A1, CLIP3, PSAP, GSTK1, DAP, IGF2R, PDS5B, NME5, EYA1, PTN, TMEM50B, TSEN34, TIAM2, ARMCX1,
PMEL, MVB12B, ILK, BMP7, ARID5B, MOXD1, NOTCH2, CYB5R1, RFXANK, CDH10, DNAJC12, TNFRSF11B, PLAU, CAMK2N1, NDRG1, DUSP22, ACCS, NMNAT2, MT2A, SNAPIN, HLA-DMA, CHD9, CADM1, ITGA5, POFUT2,
TUBA1A, LILRA1, ATP6V1B1, DCHS1, EFNB2, IRF2BP2, SUSD1, RBMS3, MAP1A, AP1M1, UGT2B7, DLK1, UBE2J1, TKTL1, SH3BGRL, GBE1, PIEZO2, LPAR6, NSF, TFAP2A, PIGQ, EMP1, POU3F2, TGFBI, TMEM45A,
CD99L2, HTRA1, MAF, DIXDC1, DCN, ZMYND11, TMEM170B, ZNF362, ANGPT1, RXRB, DYNLL2, ANGPTL2, SLC29A4, COL18A1, TYMS, NPC2, P3H4, MOB3A, COL3A1, TMEM175, ACSF2, SRPK2, MAMDC2, RPS6KA3, PKDCC,
PDYN, S100A16, RAB40B, SERTAD4, CRIP2, RBFOX2, TERF2IP, LILRA6, CDK5RAP2, RO60, MAP7D1, PLEKHG3, DAZAP2, RRAS, ZFP90, THRA, FGFR3, EPM2AIP1, IKBIP, MSRB3, HOXC4, FAM181B, DPYSL4, NDUFA6, CD151,
ZFP91, TP53BP1, SNAI2, GPR161, IFI27L1, PHF20L1, MYL9, UFM1, ADK, COMMD1, CUEDC1, RAB32, PLD3, CD63, BMF, WFIKKN1, NCSTN, NPHP3, A2M, ADGRL4, VASN, ATP6AP1, CTNNBIP1, QPRT, SRPX,
PRTG, CD47, KLHL22, ZCCHC24, RNFT1, BRMS1L, ST13P5, PREPL, APOLD1, WASHC3, PDE4D, CX3CL1, KANK4, CNN3, BCL7C, ATP6V0D1, BGN, LINGO1, NPTN, ENG, SLC16A4, CDK6, HABP4, MYL6B, NAB1,
ABCA1, CDKN2B, IDH2, FRMD4A, TFDP2, TSPAN3, FAM89B, NOX4, ALS2, MAP1LC3B2, SPRY2, COL4A6, BTG1, PDCD4, COLEC12, LYRM1, TCEA3, AKR7L, LYRM2, CRABP2, GLI3, SLITRK1, CKAP4, CCP110, ENO3,
DAB2, GPM6B, SNCA, TGFB2, CLCN7, SGSH, PCDH9, ZNF518B, GPER1, DNAJB2, CTSB, TNFRSF19, LGALS3BP, BBS2, TCF12, NEFM, PPME1, CMTM3, NCAM1, F2R, RDX, PBK, FABP7, CTNS, C1QTNF6,
ST3GAL5, OPTN, PRR3, MAN1B1, PRR14, BBX, ZNF446, TMEM106C, COL1A1, NKX3-2, IQCK, TACC1, AKAP12, TWIST1, WDR19, PLOD3, SIRPA, DPYSL2, WDR33, MRPS6, CHURC1, SMYD2, WDR54, CLEC11A, PTPRM,
H2BC5, SPP1, GSN, CD99, CITED2, HNRNPUL2, STOX1, VPS35, TIMP3, PAK2, EML1, PAQR8, PARD6G, PIK3IP1, NEDD9, UGT2B11, PPM1F, TBCD, ALCAM, NIBAN2, MVP, TENT5A, BTN2A1, NEXN, SYNM,
EDNRA, CDK14, SMAP2, ZFP36L1, SCYL1, EFNB3, KLHL5, MSRB2, CADM4, LRIG1, COL7A1, KCTD10, ARHGAP21, RCAN1, ULBP2, GAS6, STAT2, CIAO1, VAMP7, DOCK10, RFTN1, APAF1, VAMP2, POGLUT3, ATM,
SENP7, S100A4, PCDH17, TMED5, SERTAD2, ARMCX3, ZMAT3, CDK19, FOLR1, UCN2, PPP1R14C, PRRX1, MED31, SOBP, ITGA8, LIN28B, FZD1, TMEM132A, TRIM8, FAM53C, SCRG1, CLIP1, RUNX2, PROS1, SMAD3,
BTG3, NCOA1, ATP6V0E2, GFRA1, RPS6KA5, CRIPT, UROS, PLEKHA4, SLC35E1, RCOR3, ATF6, HEPH, CDC42EP4, WIPF1, PLOD1, PFKFB4, AXL, AKR7A2, SLC66A2, TMEM119, FZD2, UBQLN4, CHST3, ITGAV, NUAK1,
COMMD3, TEX2, EGFLAM, ESAM, KCTD20, NDEL1, PWWP3B, BIN1, DOCK11, STMN2, NAP1L5, HOXC8, STC1, ARSB, TFPI, EMILIN1, TXNIP, CDH6, HOXC6, BBS7, LRRC17, WNT8A, FXYD6P3, CYBRD1, TTYH2,
TMEM98, ITGB1BP1, DPY19L4, DNALI1, MGAT3, CLSTN1, VCAM1, MKNK1, ULBP3, EGR2, NCALD, CCND1, IGDCC4, IER5, PYHIN1, NR2F2, SKAP2, SREK1, GPRC5C, NUMA1, RIN2, SMPDL3A, LSP1, TIMP1, RPS27L,
PI15, ARHGAP28, MMP23B, GNAS, LMO4, DCTN3, AXIN2, SERPINA3, COL2A1, CDK20, BAALC, THUMPD2, PRRT2, TMEM14A, LILRB5, PRKD1, FBLN1, PARM1, SLC7A11, MAP1B, EVA1B, RCBTB2, TRO, HAPLN1, JAM3,
LAMB1, SOX10, SH3BGR, RABEP1, ZNF423, PTPRD, FAM120B, B3GALT6, FIBCD1, SUPT3H, CCDC92, NNT, RAB40A, S100A11, FAT1, ZDHHC8, MLLT11, GNG11, DNAJA1, SLC10A7, CDK5RAP3, SRR, TMEM107, APLN, TBL1X,
CCND2, SPSB4, JUND, CLDN15, FLNC, FNBP1, CNRIP1, CNN1, ANKRD1, TYK2, RGS5, OCRL, RASL10B, DNAJC9, EMP3, PITPNM1, PRMT2, CPE, TMX1, PON2, ADAM19, ADGRL2, GNS, SPARC, GTPBP6,
IGFBP5, FOXO3, ANXA2P2, ODF2, BCHE, HOXA5, DYNLT2B, ZFHX4, INSIG2, KLHL13, TAGLN, ACER3, PRRC2B, ANXA5, SPON1, FBXO11, MYL4, SASH1, PIK3R2, HSBP1, HS6ST2, LAMA1, CBFB, PAX3, NKD1,
CXXC5, PLAT, COTL1, DOCK7, ZNF664, PCDH19, PRICKLE2, OSCP1, TTLL1, TSPAN9, AFAP1L2, SDSL, LIX1, TOM1, CD44, RCN1, ANTXR1, BMP5, CRTC3, SERF2, SLC38A6, ANK2, MBNL3, HNMT, LILRA2,
SLC49A4, TNFAIP6, ANKFY1, ACKR3, HOXB7, MUSTN1, PEG10, CCM2, COL8A1, MFSD1, PFKM, GAB2, NISCH, NRIP1, WDR13, ZNF503, PIK3R1, NEFL, TGM2, TLE4, APLP1, DENND6B, CDKN1C, ANTXR2, H2BC13,
ATG4A, HEYL, ENDOD1, UBE2E3, SLC44A2, ZC3H12C, UCP2, HOXA9, SSBP2, CDH11, GOLIM4, PRKAA1, BTBD3, AKR7A3, LOXL4, COL4A2, MNDA, CCNI, EVL, TM7SF2, PCOLCE, DCAF6, PRKAR1A, CNKSR3, STX12,
MYLIP, CTNNB1, RNF103, ARL4A, RAB40AL, IGFBP7, EPHA4, HMGA2, BAG3, CTSL, COL6A3, DENND2A, DDR2, MYO18A, RAB5B, HIPK2, LUM, GLT8D2, GPC3, KCTD1, PRICKLE1, SUN2, SYAP1, SULT1A3, LMNA,
RNFT2, TTL, TSC22D2, WSB1, TRIM44, PAM, GPSM1, ZSWIM7, MSX1, TBC1D9B, SRPX2, NYNRIN, IP6K1, ATOH8, CRIP1, RNF43, IGDCC3, DKK3, ZNF106, ALOX5AP, AGRN, RHOJ, SLC22A17, CALY, NOTCH3,
MSRA, SEMA3B, CPNE8, GDF10, SIPA1L2, FAHD1, DECR1, LZIC, L1CAM, ACSS2, HARS1, TUBB6, GLCE, CDC25B, HOMER3, SVIL, PCTP, PDGFC, BMP4, RFTN2, MAPK10, KLHL9, GPR162, SELENBP1, PTPRA,
NDST4, CD276, CSAD, DMD, CRBN, LOX, AMPH, SHANK3, TCTN1, TSPO, CHST15, ITGA1, CAP2, LRRN3, PALLD, SP8, TENM4, PCOLCE2, ITPKB, SOX11, RAB23, DACT1, TRAK1, MDK, WLS,
DUSP6, SULT1A4, EFEMP2, GLRB, PCYOX1, PLA2G2A, COL4A1, LPAR4, ITFG1, SCARB2, PHPT1, FNDC3A, TSPAN6, EPDR1, GBX2, TNFRSF10D, RSPO3, SLC2A6, EEF1AKMT3, COMMD8, APOA1, TTC3, PRRX2, RALB, SESN3,
ETV5, ACTR10, ID2, AEBP1, CLEC3A, DLX3, LY6H, MSX2, SYTL2, MARCKS, TNFRSF10A, CCNG2, FBRS, ATP9A, INPP1, CCN1, ARL4C, S100A3, SH3BGRL3, BCL6, ASXL1, COL9A1, MYH9, SULT1A1, ATP7A,
PAPPA, WNT5A, NTM, SLC5A3, SCMH1, MMRN1, RPS6KA2, TCEA2, FYTTD1, NR2F1, ROR2, SHCBP1, TFAP2B, ULBP1, PXDN, VEZF1, SHROOM3, ZNF618, TBC1D19, FAM13B, FSTL1, ACTA2, LSAMP, PCDH18, SERPINF1,
EFHD1, LILRA3, EDN1, ARHGDIB, C5, ENPP2, ASB8, TMEM178A, ANAPC13, COL1A2, XPNPEP1, FZD3, AFF3, TMUB2, ADAM15, DLC1, FRMD6, ABCB9, ZC3H11B, FN3KRP, ENC1, ADAMTS19, PNMA1, PCDH7, FMNL3,
ZNF706, FNDC3B, GREM1, TTYH3, SLC41A3, SIDT2, ARID4A, CDKN2A, MPC1, CNPY4, CTDSPL, ACTG2, CDH23, ODF2L, NXF1, DOCK1, HBE1, CSNK1G1, RAB9B, DAG1, FXYD6, EFNA1, ITGB1, COL13A1, SKA2,
PTGR3, ETS1, ASAP2, SH2D3C, E2F2, DENND2B, PCSK5, F10, TANC1, AHNAK, MAGED2, CDH2, CEMIP2, WFS1, CERCAM, DNM1L, UGT2B17, PLP1, LRRC32, KLHL8, LOXL1, PICALM, DACH1, P3H1, FAM234A,
STARD8, FRMD3, FARP1, STK40, FCHSD2, PHC2, SAT1, JOSD1, EPB41L5, ZBTB16, CASP2, JMJD7-PLA2G4B, REPIN1, FILIP1L, APCDD1, INPP4B, PFN2, HOXB8, DPY19L1, CDKN1B, UGT2B15, SRSF8, CD248, SLC25A3, ARMCX6,
BIVM, SYTL4, MAP2, CAMSAP2, NIN, LHX2, G6PD, PPP1R18, KRT222

Set: PMC4387713-supp Gad.255984.114 Table S4.xlsx-S4B-Up Nanog KD-Unnamed 1
Study: PMC4387713
